Gene set: KPNYN AUTONOMIC GANGLIA
Species: Homo sapiens
Database: Enrichr library Cancer Cell Line Encyclopedia
Set type: genes highly expressed in a cancer cell line relative to other lines
Resource: https://portals.broadinstitute.org/ccle/home

Genes (325):
PCDHA9, CHRNA3, ZNF445, ARK2C, MAP6, LRRTM1, ARHGAP36, ABCA12, MYCN, CSRNP3, GPR22, PPFIA2, GARNL3, KLF3-AS1, TMEM119, CAMK4, NXPH1, LOC100130502, PDZD4, LINGO2, RP1-177G6.2, LOC283731, STMN4, TMOD1, SHD,
CRMP1, LRRN3, GPRIN1, ZIM2, CBLN1, BOC, C7, EML5, DOK6, ADGRB3, THSD7A, RCOR2, PLPPR5, ZAR1, PCBP3, ARHGAP19-SLIT1, HAND2, PAK5, ICA1, NYAP1, ISL1, OLFM3, PRIMA1, CHODL, LRRTM2,
MTCL3, CNTFR, PPEF1, SLIT3, STMN2, NDRG4, FIMP1, DPF1, GRIA4, WDR17, SH3GL3, GFRA2, FAM124A, TLCD3B, CNTNAP4, PCDH8, FLJ37201, ST8SIA2, LMO1, LOC400238, GAP43, SYN1, EYA1, IGSF9B, LOC157627,
SCN3B, DGKB, SHF, CPXM1, NLGN4Y, FEV, LOC100129726, PABPC1L2B, RPH3A, TRIM46, CSMD2, ESRRG, DLK1, MFAP4, DPT, TTBK1, CAPN6, KCNB1, GRM8, SLITRK1, CADM2, RAMP2, SAXO1, SMAD9, ZFP14,
PURG, SORCS1, NNAT, NEFM, FXYD6, ARC, PHF21B, UNC5C, SLC18A1, TCEAL7, KIF5C, METTL9, TMEM151B, TFAP2B, SHISA3, RADIL, CNTN2, GRM7, KCNC1, LOC100505938, CACNA1B, MEG3, SYT9, ZMAT4, LOC100128239,
RUNDC3A, RIPOR3, LRRC4, ATP6V1G2, PIANP, GDAP1L1, CACNA2D2, GFRA3, CAMKV, LOC286467, ADARB2, ST6GAL2, ADCYAP1R1, PSG11, PCDHAC2, SCG3, ZNF835, ATCAY, FLJ38379, SHC3, AACSP1, RALGDS, ZNF821, ROR2, GALNT16,
GPR173, C11orf96, GRID1, SYT4, CDH7, GNAO1, WDR86, FAM43B, RTN1, RBMS3, MYT1L, GRK3, FAM163A, ACTL6B, TRIM54, LGR5, MYCNOS, ALK, CHGA, RIC3, SLC1A2, C5AR1, PHOX2A, NBEA, CLVS2,
MSR1, CELF5, LOC100507575, RIMBP2, PHOX2B, GNG4, SULT4A1, CHRM2, PHYHIPL, HS3ST2, SLC6A2, TENM4, CHGB, CEP68, CHST1, FBLL1, AVPR1A, HAND2-AS1, BRINP3, CHRNB4, TLX2, CCSER1, TTC9B, SNRPE, PTPN5,
FLJ45983, LOC100506088, GPRASP1, SLC26A10P, PRRX2, NELL1, PEG3, PLPPR4, TRAF3IP2-AS1, ZNF704, GABRB3, PCDHB14, C14orf132, GABPB1-IT1, UNC5A, ZDHHC15, SLC7A14, CELF3, LOC100128361, CABS1, AP3B2, LOC100652791, FLJ33996, SLC10A4, HMGCLL1,
PCDHB4, SRRM4, KIAA1549, DCHS1, JPH4, HAND1, ARMCX4, GRIA2, CEP44, CALN1, YPEL4, ADAMTS17, ELAVL3, DUSP26, KCNT2, DCX, TMEM108, SYNPO2, NSG2, LOC90834, HFM1, UNC80, DBH, ST8SIA3, CTNNA2,
SCN9A, LINC02145, BMPR1B, TTC28, CDH12, LHFPL4, TRIM36, XK, ZNF793, RIPPLY2, LOC645722, TMEM169, INSM2, MAB21L2, ZNF536, ZNF660, NRSN1, SLC22A17, CDO1, LOC285878, TAGLN3, CUX2, GLB1L3, TMEM35A, MAB21L1,
LOC100129845, MARCHF11, CXXC4, AMH, C2orf68, FBXO10, APC2, TMEM100, CA11, RPS6KA6, DCLK1, SKIDA1, NHLH2, PRSS12, RIT2, SNORD114-3, BSN, LOC728052, MIR4453HG, RNF150, FRZB, EBF4, FLRT1, RPS23, DPP6,
RD3, ADAMTS9, SNAP91, PLCXD3, APBA2, DPYSL5, NUDT10, CELF4, LOC400692, FGF14, PEG3-AS1, NAALAD2, KIF26A, TH, NRXN2, SCRT1, SOX11, ERCC6L2-AS1, TAFA5, RNF112, NACAD, RGS5, UNC79, ELAVL4, MEX3A
